Curated Gene Ontology annotations of one organism
Evidence codes: ISS sequence or structural similarity

basement membrane (cellular component, GO:0005604)
- Q6JM13 (Prion/Doppel protein beta-ribbon domain-containing protein): located in, ISS (part of obsolete neuromuscular junction; part of latissimus dorsi muscle)

extracellular region (cellular component, GO:0005576)
- PRL (Prolactin): located in, ISS

photoreceptor outer segment (cellular component, GO:0001750)
- O57450 (Rhodopsin): located in, ISS (part of retina)

synaptic cleft (cellular component, GO:0043083)
- Q6JM13: located in, ISS (part of obsolete neuromuscular junction; part of latissimus dorsi muscle)

DNA binding (molecular function, GO:0003677)
- FoxP2 (Forkhead box protein P2): enables, ISS

protein homodimerization activity (molecular function, GO:0042803)
- O57450: enables, ISS
- FoxP2: enables, ISS

absorption of visible light (biological process, GO:0016038)
- O57605 (Ultraviolet-sensitive opsin): involved in, ISS
- O57449 (Rhodopsin): involved in, ISS

caudate nucleus development (biological process, GO:0021757)
- FoxP2: involved in, ISS

light absorption (biological process, GO:0016037)
- O57450: involved in, ISS
- O57449: involved in, ISS

protein homotrimerization (biological process, GO:0070207)
- O57450: involved in, ISS

putamen development (biological process, GO:0021758)
- FoxP2: involved in, ISS

Organism: Melopsittacus undulatus
